Organism: Rattus norvegicus
Source: miEAA, GO Annotations mature

microRNAs (52):
rno-miR-1-3p rno-miR-101a-3p rno-miR-106b-5p rno-miR-126a-3p rno-miR-128-3p rno-miR-132-3p rno-miR-133a-3p rno-miR-138-5p rno-miR-140-5p rno-miR-143-3p rno-miR-145-5p rno-miR-149-5p rno-miR-150-5p rno-miR-155-5p rno-miR-15b-5p rno-miR-16-5p rno-miR-17-5p rno-miR-181c-5p rno-miR-18a-5p rno-miR-193a-5p rno-miR-195-5p rno-miR-199a-3p rno-miR-199a-5p rno-miR-19a-3p rno-miR-19b-3p
rno-miR-1b rno-miR-200a-3p rno-miR-204-5p rno-miR-208a-3p rno-miR-20a-5p rno-miR-21-3p rno-miR-21-5p rno-miR-210-3p rno-miR-214-3p rno-miR-221-3p rno-miR-222-3p rno-miR-26a-5p rno-miR-26b-5p rno-miR-27a-3p rno-miR-27b-3p rno-miR-29a-3p rno-miR-29b-3p rno-miR-29c-3p rno-miR-30d-5p rno-miR-30e-5p rno-miR-31a-5p rno-miR-322-5p rno-miR-339-5p rno-miR-34a-5p rno-miR-377-3p
rno-miR-410-3p rno-miR-495

microRNA set: miRNA-mediated gene silencing (GO:0035195)
